pore complex assembly
Gallus gallus, Gene Ontology annotations

The aggregation, arrangement and bonding together of a set of components to form a pore complex. A pore complex is a small opening in a membrane that allows the passage of liquids and/or gases.

Identifier: GO:0046931
Synonyms: pore biosynthesis; pore formation
Parent terms: is a protein-containing complex assembly
Child terms with annotated genes: nuclear pore complex assembly (7)
Aspect: biological process
Evidence codes: IBA biological aspect of ancestor; IEA electronic annotation

Genes annotated directly (2):
- PDZD11 (PDZ domain containing 11): involved in, IBA; IEA
- PLEKHA7 (pleckstrin homology domain containing A7): involved in, IBA; IEA

Genes annotated directly: involved in, IEA (4):
- ANO6 (anoctamin 6)
- P2RX7 (purinergic receptor P2X 7)
- LOC101748084 (natterin-3-like)
- ADAM10 (ADAM metallopeptidase domain 10)

Further genes annotated to more specific terms (7):
- NUP153 (nucleoporin 153)
- AHCTF1 (AT-hook containing transcription factor 1)
- FXR1 (FMR1 autosomal homolog 1)
- NUP205 (nucleoporin 205)
- NUP107 (nucleoporin 107)
- NDC1 (NDC1 transmembrane nucleoporin)
- NUP98 (nucleoporin 98)
